SCLC over-expressed genes versus normal control
Homo sapiens, Enrichr library Enrichr Users Contributed Lists 2020

Set type: gene lists contributed by users
Resource: https://maayanlab.cloud/Enrichr

Genes (177):
ABRACL, ADPRHL1, AGPAT5, AMPH, ANKRD65, ANLN, ARHGAP11A, ASPDH, ASPM, AUNIP, BARX2, BCDIN3D, BEND5, BEX1, BEX2, BUB1, C1QL1, CACNG5, CAMK2N2, CCNE2, CCNF, CD24, CDC20, CDCA7, CDCA8,
CDH22, CDHR2, CDK1, CDK5R1, CDKN2A, CDKN2C, CDKN3, CENPF, CENPN, CENPW, CHGB, CHRNA3, CHRNB2, CIART, CLSPN, COPG2, CRABP1, CRYBA2, DEPDC1, DKC1, DLGAP5, DLL3, DMRTA2, DRD2, E2F2,
ENTPD2, EXOSC3, EZH2, FAM163B, FEN1, FKBP3, FMN2, FOXN4, GINS4, GLS2, GMNN, GNG4, GPR19, GRK1, GTSE1, HMGB2, HOOK1, HOXD10, HOXD11, HOXD9, HPSE, IGFBPL1, KCNG3, KDM1A, KIF11,
KIF14, KIF18A, KIF4A, KIF4B, KIF5C, KPNA2, LCN12, LHFPL4, LMNB1, LMNB2, LYPD6, MAD2L1, MANEAL, MAPK8IP2, MCM2, MCM4, MELK, MEX3A, MEX3B, MRAP2, MRPL52, MSH5, MTCL1, NCAPG2, NCAPH,
NEK2, NKAIN1, NKX2-2, NOL4, NPM2, NUSAP1, NXPH4, ONECUT1, OPRD1, ORC1, PCDHB2, PFN2, PHF21B, PIGX, PITX1, PODXL2, POLQ, PRELID3A, PROX1, PSMG3, RAC3, RALYL, RBBP8, RBP7, RFC4,
RFC5, RGS17, RHBDL1, RHNO1, RMI2, RND2, RNF182, RNF183, RRM2, RSRC1, RUNDC3A, SASS6, SDHAF4, SKA3, SLC25A15, SLC6A17, SLCO5A1, SNAP25, SOX4, SPAG5, SPC24, SPMAP2, SRD5A1, SRRM3, STMN1,
SYN1, SYT11, TBCC, TEX30, TFR2, TICRR, TIGD3, TIMELESS, TIMM21, TMEM178B, TMEM200C, TMEM61, TMEM63C, TMPO, TNNT1, TPX2, TRAIP, TRIM36, TUBB3, UBE2C, USH1C, VGF, WASF1, WNK2, YBEY,
ZDHHC13, ZNF670
